GO term: ear development
Species: Bos taurus
Database: Gene Ontology annotations
Description: The process whose specific outcome is the progression of the ear over time, from its formation to the mature structure. The ear is the sense organ in vertebrates that is specialized for the detection of sound, and the maintenance of balance. Includes the outer ear and middle ear, which collect and transmit sound waves; and the inner ear, which contains the organs of balance and (except in fish) hearing. Also includes the pinna, the visible part of the outer ear, present in some mammals.
Identifier: GO:0043583
Synonyms: hearing organ development
Parent terms: is a sensory organ development
Child terms with annotated genes: ear morphogenesis (29); inner ear development (52)
Aspect: biological process
Evidence codes: IEA electronic annotation; ISS sequence or structural similarity

Genes annotated directly (3):
- HMX3 (H6 family homeobox 3): involved in, IEA
- GATA3 (GATA binding protein 3): involved in, ISS
- STRA6 (signaling receptor and transporter of retinol STRA6): involved in, IEA

Further genes annotated to more specific terms (57):
- MYO3B (myosin IIIB)
- OC90 (otoconin 90)
- PLS1 (plastin 1)
- ATP6V1B1 (ATPase H+ transporting V1 subunit B1)
- OSR1 (odd-skipped related transcription factor 1)
- IFT88 (intraflagellar transport 88)
- PAFAH1B1 (platelet activating factor acetylhydrolase 1b regulatory subunit 1)
- USH1C (USH1 protein network component harmonin)
- KCNMA1 (potassium calcium-activated channel subfamily M alpha 1)
- SLC4A7 (solute carrier family 4 member 7)
- LHX3 (LIM homeobox 3)
- TFAP2A (transcription factor AP-2 alpha)
- PCDH15 (protocadherin related 15)
- MCM2 (minichromosome maintenance complex component 2)
- SLC44A4 (solute carrier family 44 member 4)
- MSX1 (msh homeobox 1)
- OTOP1 (otopetrin 1)
- EPHB2 (EPH receptor B2)
- NIPBL (NIPBL cohesin loading factor)
- WHRN (whirlin)
- EPHA4 (EPH receptor A4)
- SOD1 (superoxide dismutase 1)
- NEUROD1 (neuronal differentiation 1)
- GJB2 (gap junction protein beta 2)
- TIFAB (TIFA inhibitor)
- SOBP (sine oculis binding protein homolog)
- SPARC (secreted protein acidic and cysteine rich)
- STOX1 (storkhead box 1)
- EDNRA (endothelin receptor type A)
- LRIG3 (leucine rich repeats and immunoglobulin like domains 3)
- NECTIN1 (nectin cell adhesion molecule 1)
- SLC30A4 (solute carrier family 30 member 4)
- TPRN (taperin)
- EYA4 (EYA transcriptional coactivator and phosphatase 4)
- BLOC1S6 (biogenesis of lysosomal organelles complex 1 subunit 6)
- NEUROG1 (neurogenin 1)
- SIX1 (SIX homeobox 1)
- ATP8B1 (ATPase phospholipid transporting 8B1)
- TSKU (tsukushi, small leucine rich proteoglycan)
- OSR2 (odd-skipped related transciption factor 2)
- ATP2B2 (ATPase plasma membrane Ca2+ transporting 2)
- KCNQ1 (potassium voltage-gated channel subfamily Q member 1)
- PI4KB (phosphatidylinositol 4-kinase beta)
- GRXCR1 (glutaredoxin and cysteine rich domain containing 1)
- A0AAA9SKG6
- COL2A1 (collagen type II alpha 1 chain)
- HOXA1 (homeobox A1)
- PRKRA (protein activator of interferon induced protein kinase EIF2AK2)
- LRIG1 (leucine rich repeats and immunoglobulin like domains 1)
- ADAM10 (ADAM metallopeptidase domain 10)
- TBX2 (T-box transcription factor 2)
- CHD7 (chromodomain helicase DNA binding protein 7)
- NECTIN3 (nectin cell adhesion molecule 3)
- MYO6 (myosin VI)
- TMIE (transmembrane inner ear)
- ATG4B (autophagy related 4B cysteine peptidase)
- JAG1 (jagged canonical Notch ligand 1)
